Factor: NOS2 (nitric oxide synthase 2)
Species: Homo sapiens
Database: ChIP-Atlas target genes
Method: ChIP-seq peaks within 1 kb of the transcription start site, averaged over public experiments; at most 1,000 genes are listed

Genes ranked by mean peak score (116):
- E2F3 (E2F transcription factor 3)
- RAPH1 (Ras association (RalGDS/AF-6) and pleckstrin homology domains 1)
- H4C8 (H4 clustered histone 8)
- SELENOH (selenoprotein H)
- CRYBB2 (crystallin beta B2)
- ILF2 (interleukin enhancer binding factor 2)
- ZSCAN22 (zinc finger and SCAN domain containing 22)
- NDUFC2-KCTD14 (NDUFC2-KCTD14 readthrough)
- NDUFC2 (NADH:ubiquinone oxidoreductase subunit C2)
- FAM227B (family with sequence similarity 227 member B)
- DTWD1 (DTW motif tRNA-uridine aminocarboxypropyltransferase 1)
- NUF2 (NUF2 component of NDC80 kinetochore complex)
- NME1-NME2 (NME1-NME2 readthrough)
- NME1 (NME/NM23 nucleoside diphosphate kinase 1)
- SERPINA7 (serpin family A member 7)
- DACH1 (dachshund family transcription factor 1)
- TVP23B (trans-golgi network vesicle protein 23 homolog B)
- TACO1 (translational activator of cytochrome c oxidase I)
- MTF2 (metal response element binding transcription factor 2)
- MRPL39 (mitochondrial ribosomal protein L39)
- TP53I3 (tumor protein p53 inducible protein 3)
- FRA10AC1 (FRA10A associated CGG repeat 1)
- OPA1 (OPA1 mitochondrial dynamin like GTPase)
- SAR1B (secretion associated Ras related GTPase 1B)
- MRPL40 (mitochondrial ribosomal protein L40)
- MRPL21 (mitochondrial ribosomal protein L21)
- IGHMBP2 (immunoglobulin mu DNA binding protein 2)
- HIRA (histone cell cycle regulator)
- TRIP4 (thyroid hormone receptor interactor 4)
- DCP1A (decapping mRNA 1A)
- RAD54L2 (RAD54 like 2)
- COIL (coilin)
- TBC1D19 (TBC1 domain family member 19)
- STX16 (syntaxin 16)
- KNL1 (kinetochore scaffold 1)
- INTS12 (integrator complex subunit 12)
- GSTCD (glutathione S-transferase C-terminal domain containing)
- DMAP1 (DNA methyltransferase 1 associated protein 1)
- SLC44A1 (solute carrier family 44 member 1)
- TATDN3 (TatD DNase domain containing 3)
- STX18 (syntaxin 18)
- NSL1 (NSL1 component of MIS12 kinetochore complex)
- PDCD6IP (programmed cell death 6 interacting protein)
- SARAF (store-operated calcium entry associated regulatory factor)
- PHYH (phytanoyl-CoA 2-hydroxylase)
- PAFAH2 (platelet activating factor acetylhydrolase 2)
- AP3S2 (adaptor related protein complex 3 subunit sigma 2)
- WRAP53 (WD repeat containing antisense to TP53)
- TP53 (tumor protein p53)
- LRRC59 (leucine rich repeat containing 59)
- C17orf75 (chromosome 17 open reading frame 75)
- ALG10B (ALG10 alpha-1,2-glucosyltransferase B)
- TOP3B (DNA topoisomerase III beta)
- RPL37 (ribosomal protein L37)
- NDUFS3 (NADH:ubiquinone oxidoreductase core subunit S3)
- MED9 (mediator complex subunit 9)
- KBTBD4 (kelch repeat and BTB domain containing 4)
- ZNF770 (zinc finger protein 770)
- NPAS4 (neuronal PAS domain protein 4)
- KMT2D (lysine methyltransferase 2D)
- FOXJ3 (forkhead box J3)
- NSFL1C (NSFL1 cofactor)
- NFAT5 (nuclear factor of activated T cells 5)
- CDK5RAP1 (CDK5RAP1 mitochondrial tRNA methylthiotransferase)
- BAIAP2L2 (BAR/IMD domain containing adaptor protein 2 like 2)
- AP1G1 (adaptor related protein complex 1 subunit gamma 1)
- AAR2 (AAR2 splicing factor)
- SNX18 (sorting nexin 18)
- MRPL1 (mitochondrial ribosomal protein L1)
- TMEM68 (transmembrane protein 68)
- TGS1 (trimethylguanosine synthase 1)
- CALM1 (calmodulin 1)
- RTTN (rotatin)
- LSG1 (large 60S subunit nuclear export GTPase 1)
- SMARCD2 (SWI/SNF related BAF chromatin remodeling complex subunit D2)
- RNF6 (ring finger protein 6)
- DUS1L (dihydrouridine synthase 1 like)
- NSUN4 (NOP2/Sun RNA methyltransferase 4)
- SEC13 (SEC13 homolog, nuclear pore and COPII component)
- BRF2 (BRF2 general transcription factor IIIB subunit)
- DSTYK (dual serine/threonine and tyrosine protein kinase)
- USPL1 (ubiquitin specific peptidase like 1)
- HMGB1 (high mobility group box 1)
- MNAT1 (MNAT1 component of CDK activating kinase)
- SLC25A21 (solute carrier family 25 member 21)
- JRK (Jrk helix-turn-helix protein)
- GOT2 (glutamic-oxaloacetic transaminase 2)
- TMEM248 (transmembrane protein 248)
- HEXD (hexosaminidase D)
- STAT3 (signal transducer and activator of transcription 3)
- NCAM2 (neural cell adhesion molecule 2)
- BRD3OS (BRD3 opposite strand)
- TMEM167B (transmembrane protein 167B)
- MTMR2 (myotubularin related protein 2)
- ZNF609 (zinc finger protein 609)
- SF3A3 (splicing factor 3a subunit 3)
- PKP4 (plakophilin 4)
- PRDX1 (peroxiredoxin 1)
- NFYB (nuclear transcription factor Y subunit beta)
- C18orf21
- XTBD1 (XRN2 binding domain containing 1)
- ZFP91 (ZFP91 zinc finger protein, atypical E3 ubiquitin ligase)
- MRM3 (mitochondrial rRNA methyltransferase 3)
- GLOD4 (glyoxalase domain containing 4)
- TSLIG3B (tRNA splicing ligase complex subunit 3B)
- NOTCH2 (notch receptor 2)
- GTF3C3 (general transcription factor IIIC subunit 3)
- MEF2A (myocyte enhancer factor 2A)
- CCDC59 (coiled-coil domain containing 59)
- CASC3 (CASC3 exon junction complex subunit)
- RPTOR (regulatory associated protein of MTOR complex 1)
- VCAM1 (vascular cell adhesion molecule 1)
- CD86 (CD86 molecule)
- SFTPB (surfactant protein B)
- IL13 (interleukin 13)
- BMP7 (bone morphogenetic protein 7)
